regulation of chorionic trophoblast cell proliferation
Homo sapiens, Gene Ontology annotations

Any process that modulates the frequency, rate or extent of chorionic trophoblast cell proliferation.

Identifier: GO:1901382
Parent terms: is a regulation of cell population proliferation
Regulates: regulates chorionic trophoblast cell proliferation
Child terms with annotated genes: negative regulation of chorionic trophoblast cell proliferation (2); positive regulation of chorionic trophoblast cell proliferation (1)
Aspect: biological process
Evidence codes: IDA direct assay

Genes annotated directly (1):
- BOK (BCL2 family apoptosis regulator BOK): involved in, IDA PMID:19942931

Further genes annotated to more specific terms (3):
ACVR1C, INSL4, NODAL
